# JURKAT, CLONE E6-1

Organism: Homo sapiens
Source: Harmonizome dataset Klijn et al., Nat. Biotechnol., 2015 Cell Line Gene Expression Profiles
Set type: cell line
Association: gene-cell line associations by differential expression of gene across cell lines
Measurement: gene expression by RNA-seq

disease: acute T cell leukemia (Cell Line Ontology, CLO_0007045)

High expression (1641):
TTC16, ZBED4, LCK, CHD1, ADA, SEPTIN1, SHQ1, TSPAN7, BAP1, SCAI, ARHGAP19-SLIT1, LRRC28, CTCF, RAD54L, KIF15, RB1, KNL1, DIAPH1, LDLRAD4, RUNX1, PIKFYVE, VPS13C, FHIP2A, GRK3, GNAQ,
TTF1, VANGL1, SPACA9, ACSF3, FAM133B, SLIT1, CYP2D6, ACAP1, LRTM3, MSH5, MSH5-SAPCD1, SFI1, ITGB1BP2, SEMA4D, SEC31B, ANKRD36, CEP70, CDK6, POLG, NUP50, CYP2D7, NDUFA6-DT, GXYLT2, THOC1, LIG4,
DHX30, ENOSF1, KMT2D, CIAO3, MINAR1, ZNF575, LOC155060, TYMS, ZNF236, TTLL13, USP20, HIRA, PPP6R1, BRCA2, PELI2, EXOG, R3HDM1, GNG13, CARMIL2, ANKRD36B, SLA2, RAD54L2, CNTROB, IKZF2, RNASEH2B,
PRKCH, ELOVL5, IWS1, ATP2A3, AHSA2P, TYMSOS, TSSK6, USP7, HCFC1, ACIN1, APBB3, TCP1, ANKRD36C, RBM33, SNORD23, TCF7, NEU3, MED12L, FANCD2, LINC02693, RGL4, NPHP4, FAM227A, C21orf58, DLEU2L,
HNRNPH1, SEC24B-AS1, TFDP2, ARHGAP19, MIR4292, PBRM1, RASGRP1, LAT, NKTR, PHF7, RFX7, SEPTIN6, RNF168, PLK4, CCDC15, YPEL1, DGKA, FBF1, RAET1K, C9orf78, ARID2, ARHGEF6, CPSF6, SAPCD1, EVL,
HNRNPA2B1, MED28, NKX3-1, CEP104, RAP1GDS1, MIR4722, CDAN1, SRRT, PCSK4, TRIM66, RESF1, LOC100506276, ZNF22-AS1, ZNRF1, RAG1, LOC100130548, MGC16142, SRSF1, DEF6, MIR4517, RBBP6, BAHCC1, PCBP1-AS1, ZNF764, GDF9,
HIF1AN, LINC01089, ZNF445, CEP85, LOC100288069, KANSL1-AS1, ARHGEF1, RAG2, MYO1G, ARID1A, ZC3H12B, LCT, VPS26B, SSBP2, YLPM1, MIR1254-1, LOC90834, SF3B1, KCNRG, FRYL, DLEU2, SATB1, MSL2, ARHGDIB, PCGF3,
TMED8, TTC28-AS1, CDCA7, EXOSC9, ZNF546, ZRANB2, PRKCA, EBLN2, CARF, PVRIG, KLHDC4, DHX15, TRAF3IP3, TBC1D10C, KLF12, FANCI, LINC00342, SMG1P3, MMS22L, KIF27, MGAT4A, CTSW, DNAJC9-AS1, SMG1P7, CEP78,
STAG3L3, ABHD17B, SNORA48, ZGRF1, FNDC8, ZNF22, ACAD8, LINC00539, LOC653712, NBEAL2, NUCB2, SMARCA4, SMYD4, ARHGAP11B, MYPOP, ZBED3, BUB1, NFYA, SRRM2, ANXA2R, SNORA29, CEP85L, TMCO6, TRIM41, CDK5RAP3,
EZH2, PXYLP1, JARID2, NCAPD3, THYN1, TCERG1, CASP2, EDC4, CLASP2, SMARCAD1, LOC399815, KIF3A, RAD51D, MAP1A, PARGP1, ZNF714, ZNF142, SMC2, SNORA62, CARINH, MED12, KANSL1, SRSF2, BLM, SNORD110,
TSSK4, LOC645405, PAXIP1, FAM111A, ANP32A-IT1, DDX17, USP49, KCNAB3, KBTBD7, LOC642846, MSH4, NMRAL1, ZNF107, PARP16, TCF12, HSDL2-AS1, FANCA, COPS7B, HPF1, SNORA9, POLM, GID4, TICRR, GRAMD4, THSD1P1,
KIAA1958, HDAC1, SNORA6, PRPF8, SMC1B, MOB1B, MDN1, CBY3, LOC100128288, ZNF276, CEP63, AGER, EP400, LOC283922, MAZ, TTC5, MYB, CCT7, KIF14, AGBL2, TNRC6C, RCBTB2, NICN1, PRPF38A, PIPSL,
MPHOSPH9, CASP8AP2, MGA, MIR3176, NARF-IT1, ZNF510, HDAC4, ZNF346, RHPN1-AS1, LCP1, XRCC5, UBE2Q2P1, TRNT1, GTF3C3, DGKZ, DNM1P35, GMCL1, PDE3B, ZNF37BP, RNASEH1, SNORD45A, TTLL3, ANAPC4, ELP5, NAA16,
LOC100652897, HAUS5, GRK6, BPTF, CEP57L1, AEBP1, UBE2MP1, HIPK1, RFESD, PRPF40A, NUP210, GUSBP15, SON, DPY19L2P2, HNRNPD, NUP188, WDR1, ZNF519, TTF2, ZNF18, AGAP2, CDADC1, UCP3, ZBTB40, ARMC2,
AK8, SF3A1, VRK1, ACVR2B-AS1, ZNF512, LIG3, CCNT1, BIVM-ERCC5, CROCCP3, PTPN7, GNRH1, CHRNA10, LOC100288123, CCDC138, CDC25A, FBXO25, ZNF280D, ZNF689, CHTF18, RBM15B, SOX4, PPP6R2, CCDC117, RSAD1, ASPRV1,
UBE3A, REXO1, SLC60A2, INPP4A, GRK4, SPEN, GUSBP11, LOC100128908, NLRC3, DHX9, DDHD1, SMG1P1, UBTF, FCHO1, TUBGCP6, PNN, LOC100507419, ATAD5, FNBP1, CTC1, PPIEL, MACF1, IFT122, TUBB, ABCB10,
XRCC2, MAP4K4, TBCD, RPGR, CCDC39, CDC7, ZNF397, SCARNA22, ZNF599, MLH1, EP400P1, CDK5RAP2, SCOC-AS1, TSC1, ZNF101, USP14, PPM1M, FIRRM, BCL7A, UBR1, ATP2B4, LIAT1, ASF1A, KCNAB2, DIDO1,
CEP97, LINC01061, RBM15, RFC5, MCM10, CTAGE7P, ATP8B3, SNORD10, FP6628, CLDND2, RFXAP, RHPN1, PIK3R1, FARSA, DDX12P, SNRNP200, MUS81, ZNF518A, TMEM86B, ACVR2B, RBBP4, INTS15, LOC391322, SGO2, GTF3A,
MIR1226, RBM48, SNORD45B, LAMP3, ZSCAN2, SETD2, PLEKHG4, POLR2A, CLPP, CCDC66, SOCS4, CBX5, VARS2, ZNF782, ZFP1, PAN3-AS1, CUL9, PCNT, LOC100652894, KCNIP2-AS1, BRD8, ASIC1, DDX5, ZNF100, AKNA,
PSD4, LRRC70, PHKG1, BRD9, CCDC7, EDEM1, CYTH1, TTC14, LOC100128416, SCAF4, WDR90, ATG10, BAZ1A, ZBTB11, POLD1, TBP, KIF18B, BATF3, PAXIP1-AS2, SDHAP3, CMTM1, ZNF182, ZNF678, CATSPER2, HSPA8,
SECISBP2, CLUHP3, CENPE, CDCA5, NEDD1, KCNIP2, DNMT3A, KANSL3, TRIM14, CRLF3, MTF2, CNTRL, DTL, MND1, MMAA, SENP7, RIOK2, NUDT8, FNBP4, DGKE, SSH2, JRK, WHAMMP1, RNF123, PAK2,
CRYGS, RAPGEF6, PNLDC1, FANCM, KIRREL2, TRRAP, SUGP2, MIR573, SKA3, PTPN2, SNORA20, SNORA51, LIME1, DDX46, SMA4, CDH4, SBF1, FAM24B-CUZD1, ZNF30, CNOT1, SCNN1D, PRR22, SYNRG, STAG2, NKD2,
PAXBP1-AS1, ATAT1, HIRIP3, WDR62, FAM53B, SAFB, ICMT-DT, KDM5A, LOC100289230, TMEM18, TTI2, SPAG5, SACS, ZXDC, LOC100653061, ZRANB2-AS1, ERCC5, SGSM3, INCENP, NISCH, CYFIP2, LOC441124, MUSTN1, TARBP1, ZC3HAV1,
ZNF37A, GCNA, ANKRD17, MT-TL2, TM7SF3, CHD8, POLE, LIMS2, ARHGAP33, UHRF1, XYLB, LARP1, RGS14, MTR, ZNF638-IT1, CCDC62, NEIL3, PFKFB1, FAM193B, PDE6B, CMA1, RNF44, ERCC3, CLDN20, MAT2A,
RANBP10, SPEF1, HASPIN, RPL23AP64, CABIN1, MT-TS2, HAUS6, HP1BP3, ZBTB44, SCART1, FAM229A, CROCCP2, SFPQ, SRPK2, RABL2B, MAPKBP1, TTN-AS1, NINL, ARHGAP30, PDSS1, RNF166, CEP152, PMS1, WDHD1, VPS36,
TRAPPC12, ZBTB39, TRAIP, PHRF1, UBR4, AFG2A, SMARCD1, ZFC3H1, SACM1L, ICE2, PDE7A, HMBOX1, TOP3A, PCNX4, SMARCC1, SRSF11, SNORD84, RIF1, SNORD94, ZSCAN32, PJVK, CHRNA3, TRIM13, CHST11, RBMX,
TADA2A, LYG1, BRCA1, NEK10, FBXO41, LOC100506257, RPIA, ADCY10P1, NEURL4, CD47, ITGAL, ZNF286A, MIR4712, ANKRD23, CAPN10, CHAF1A, CDC45, LOC100505870, CCDC93, ZFP14, OXSR1, CCDC88C, PHIP, RABL2A, ZBTB14,
NUP107, RRP1B, SNORA5B, VASH2, LIG1, SPPL2B, TRA2B, ZNF286B, CRNDE, UBE2F-SCLY, ASPM, RTL6, PPP2R1B, LOC389765, USF3, INTS9, ROCK1, SIKE1, CCNF, RHOU, TBC1D4, NRDE2, PGBD4, ZNRD2-DT, RBM12,
PBX4, CIRBP-AS1, LINC01530, LOC100132272, MAP3K7, RIOK1, CLSPN, NFATC2IP, NR2C1, RAB8B, AMPD3, DNAJA1, CPT1B, NME9, MAPK14, ADCY7, ZBTB37, MGC15705, BUB1B, USP39, PAXBP1, NLGN3, DENND6A, PRR29, RNF213,
SEPSECS, DNA2, CAPRIN1, BMS1P4, LMNB1, FOXO3B, CCER2, LOC150776, TAF1C, CHKB-CPT1B, HNRNPA3, ARHGEF7, POLR1H, BRD1, RASSF5, METTL17, ZNF767P, DHX16, C10orf88, DCP2, LRRC37A2, MATCAP1, FANCD2OS, EDRF1, PITPNM2,
FANCG, AFG3L1P, CEP128, KCTD13, RBM25, ZNF431, KLLN, HIVEP3, ARRB2, SLC35E2A, CCP110, PRP4K, STIM1, MIR1279, CCNI2, LINC00174, LOC644961, ATG16L2, CDPF1, STAT5B, MST1P2, LOC153684, ARHGAP45, LINC01347, NR2C2,
C1QTNF3, ATRIP, ABHD18, SLC25A45, LOC100130950, ETS1, ITGB2, LOC100133331, PAQR3, CDIPTOSP, IP6K2, DDX24, CEP135, LINC00115, CFAP53, ZBTB25, NUP98, HLA-L, C20orf96, MKI67, LRRC34, CAD, DUSP18, SNORD36B, ZNF839,
SNORD62B, SNX1, NCOR1, RSRC2, PRKAB1, FMNL1, TRAF3, SNORD89, CEP72, MFHAS1, GOLGA6L5P, RMI1, AP4B1, SLTM, SCMH1, MIR647, ZAN, SFXN2, CFAP20, C17orf100, ZBTB17, CHUK, CCHCR1, KMT2A, RBM10,
ZNF596, PER1, NEK1, ZNF646, ZNF624, ZZEF1, ZBTB24, IL17RA, PLCG1, SUV39H2, BRPF1, SETD1B, UHRF2, ELP1, TMEM131L, FAM87B, MAPRE2, TEX22, SRP54-AS1, MCM3AP, RSBN1, PPARGC1B, TAF8, STMN1, SLC25A25-AS1,
SIVA1, ILF3, ZNF852, MTA2, TOP3B, NUFIP2, RRN3P3, SMC5, PRKDC, SYNGAP1, GNRHR, PASK, PYGM, MCUB, SLC25A34, GSE1, PLA2G6, N4BP2, E2F3, NDST2, RDM1, SGO1, PTGER4, ZNF273, ZNF48,
HNRNPDL, DNMT1, ADM5, DDX51, NSD2, DCAF4L1, LCOR, MPIG6B, PAICS, LOC202181, LINC00852, SNORD97, DCK, RTTN, PPP2R3B, ZNF337, ABCE1, SLC23A1, SYCP2, FUS, ZNF136, SPTBN1, ZNF837, NCAPH, SH3TC1,
LDAH, NLK, C3orf62, NBPF1, MARF1, MCM6, BICD1, TMOD4, CHD3, ALG6, LOC100288637, IQCC, COL11A2, STT3B, CES3, UBN1, DDX55, MIR641, TERT, VILL, LINC01128, FAM184A, ZCWPW2, RAB37, GFI1,
RBM12B, ACSBG2, FBXO48, IDH2, CNOT9, TRIP12, ZBTB49, HACE1, LOC285819, ZNF354B, GNMT, S100PBP, RHOG, SOCS7, AQR, MIR4321, USP45, SP140L, LOC100506127, TNKS2, PLAC8L1, THRAP3, PCM1, KIF21B, HTATSF1,
LOC100505620, STAG3L2, TCEANC2, MMP25, CXXC1, PPP4R2, TTI1, GRIN3B, TEX30, ADAT2, CORO1A, DBIL5P, NUP133, AMH, PTAR1, FBXO46, CYBC1, CHST12, NT5M, ZNF555, ZNF747, TRIM52, LOC344967, ICAM3, BIVM,
WDR76, CYP3A7, LEAP2, CTR9, ZCCHC4, ALG10B, METTL16, PDS5A, TIA1, PFAS, BUD13, KDM6B, NCAPG2, SUPT16H, ERCC6L, TET3, SLC4A9, TRMT44, THOC2, VPS13A, SNORD12B, GNA15, SELPLG, SLC7A5P2, VAMP1,
TBC1D2B, BTAF1, ELMOD3, SMARCA5, ZNF789, ULK1, SLC25A38, CCAR2, MIR1909, WAPL, NSUN5P1, SDR39U1, NHLH1, IFI27L1, GMFG, ODF2, POMGNT2, VPS13A-AS1, SMG1, SNORD19B, SENP1, AP4B1-AS1, EFCAB5, B4GALT6, CFAP184,
MIR1914, POLR1HASP, LINC02210, GPLD1, PDP2, FAM184B, TRMT13, CRAMP1, SNORA66, CEP295, AGAP5, ZNF266, PPWD1, COLQ, NOP53, SNORD57, U2AF1, SSRP1, AGAP6, NSUN5P2, ARHGAP9, SNORD18A, LHX4-AS1, TNFSF4, EPM2AIP1,
UBE4A, SNORD56, OSGEP, POLR2B, SCML2, IL18BP, LGALS9, HDAC10, TOGARAM2, LSM11, ELAVL1, IRAK1BP1, SCIMP, RAPGEF1, DDX11, NCBP3, SLC25A35, MED1, TMEM143, PSMD6-AS2, RFWD3, FREY1, MATR3, LOC256880, TTC33,
NFATC3, PLEKHA8P1, DCP1A, HELZ, CNTF, ATXN3, NANP, SAXO6, SNORD27, LOC100507306, ATXN2L, HNRNPR, INE1, STOX1, AARS2, TRIM46, MAX, KDM2B, ZNF317, MPP1, MVB12B, SUGT1P3, FAM217B, TKTL1, ZNF557,
UBR2, HERC1, OCLM, ZNF184, SNORD26, SMAD2, RPS15AP10, LETM1, DHPS, POLK, PI4KAP1, ATP11B, LRRC37B, CUTALP, CORT, ZNF497, GEN1, CCDC183-AS1, ADAR, DNAJC9, FAM241B, NUP43, ACADM, HMGCR, TAPT1,
WDR36, C22orf39, EXOSC10, TTN, NXF1, SNORA71C, C2CD3, ZEB1, GLIPR2, HNRNPU, SNRPA, U2SURP, CCDC162P, POLE2, TOP2B, MIR1306, CD72, PDS5B, LOC100132356, GUSBP2, HELQ, GCGR, HCG27, KRI1, MSN,
LY6G5B, ATP2A1, FBXO38, MTMR4, POLQ, DDB1, ZNF76, NAE1, MKS1, ZNF17, ZNF169, TRAF5, UVSSA, SNORA71A, WDR59, ADAM1A, KIF2A, LOC728743, NUP58, MTRF1, LOC100287329, TROAP, PTPRCAP, ZBTB26, LOC100130357,
QTGAL, EFCAB7, RALGAPA1, GPSM3, DUSP28, CKLF, FLACC1, POLG2, SNORD19, AAAS, STPG3, CD4, NEK7, TIGD4, DENND1C, C16orf95, QRICH1, WRN, STPG3-AS1, MAD2L2, IGHMBP2, TTLL9, TMPRSS6, USP34, IFI16,
LOC100506639, NDUFAF3, CELF5, TENT5C, CAMKK2, ZNF32, INTS2, CD79A, CSRNP2, XPNPEP1, APRG1, VRK3, CTBP1, CASP8, GPC2, LOC100506486, SEPTIN9, BDP1, SRPK3, DUS3L, LIN54, RNF169, CCDC171, WAS, FDFT1,
RASA2, TSSK3, LOC100129917, TACC1, LOC284600, LTB4R, HMGXB4, IRF1, RFC1, ITIH4, RNF138P1, SSR4P1, KATNB1, MIR4793, MBNL1, KRABD3, SNORD21, RPAIN, ABRACL, HSDL1, ASB16, SLC4A1, EWSR1, MIR4442, TCF3,
KDM8, INO80D, LOC644656, SLC35E2B, FDXACB1, SERINC5, PIEZO1, SNHG15, CKLF-CMTM1, ZC3HAV1L, TIMM23B, GRSF1, ZNF512B, STAMBPL1, KHDC4, ZNF671, PNISR, NCKAP1L, NPFF, CCSAP, DYRK1A, ZMYND10, EML5, MYO18A, HCST,
LOC100506844, DOCK3, STIMATE-MUSTN1, MIR4271, ZNF589, UBE2F, ZBTB34, CEP162, CREB1, LHB, UBE3D, STIL, CASD1, ACAT2, HPS4, CCDC14, OTUD3, ALG10, SMCO4, RNPC3, PRMT9, DFFB, CGGBP1, C1orf174, WDCP,
SRSF10, CNOT6L, CDKN2D, TUBE1, ZNF592, METTL22, STK26, FAN1, HUWE1, SNORA25, MST1, ZNF669, RANBP6, CHEK1, PAN2, TOPBP1, RANBP2, BMP8A, ZBED3-AS1, FRS3, CFAP44, HAUS3, CCDC74A, VHL, KATNA1,
KNTC1, LSS, KLHL26, LOC100506596, RPS10P7, SETMAR, TAOK3, RTKN2, GATAD2A, CDC123, SCARNA12, BACH2, STAU2, CCND3, MIR4453, TTC28, ZNF232, ZFAND4, FEM1A, TLCD3B, CHKB, MIS18A, RADX, LUC7L, ZSCAN25,
ATG4B, LOC100506459, SNORD96A, POLR2D, TAF3, SRRM2-AS1, SNORA67, TRIM33, IFNAR2, GIT2, TCHP, MBD1, SGSM2, LOC100506248, MFSD11, SFSWAP, TBC1D32, SOAT2, PSTPIP1, LOC653160, LZTFL1, ZNF202, FAM117B, SDHAP1, FBXO43,
BTN3A1, TBC1D19, PRR14L, LOC339666, ZNF500, PSMA6, MIR658, SNORD69, DEPDC1B, CHKB-DT, HELB, JADE1, TMEM225B, METTL14, CASTOR1, SCAND2P, RCBTB1, RNASEH2C, PTP4A2, DCAF8, SLC25A41, KRABD2, FGD5, HESX1, NTPCR,
ANAPC1, LINC01004, TTK, SPATA32, MAP4K1, CEP290, SAP25, ATAD2B, LINC01431, FHIP2B, SEPHS1, ATP23, HECTD4, CCDC183, RBM5, TMEM198B, LRRC37A4P, LYSMD4, SSBP4, ETAA1, MIR590, SNRK, LOC729603, SRSF6, DRC3,
CATSPERE, MKNK1-AS1, SUPT20H, LRRIQ3, SNORD67, LOC100506321, FADS2, SIRT4, ZNF175, IKZF5, ZNF292, TMOD2, GEMIN8P4, WDR88, MIR600HG, LRP5L, ME2, SCARNA15, BRD3, ZNF324B, RPL23AP53, STIP1, MSS51, ARID4A, SNORD14B,
TRAF6, LINC01521, RUVBL2, CRBN, TAF5, B3GALT6, PET100, NCAPG, DNAJB14, TMC8, TTC21A, NFRKB, PRO0611, A1BG-AS1, RTCA-AS1, N4BP2L2-IT2, ACP4, CSGALNACT2, MYD88, PILRA, TATDN2, THUMPD3, KBTBD8, USP42, IQGAP2,
ZNF177, GHRL, GRK2, MCF2L2, CEP95, ZNF25, ZNF213-AS1, NSUN6, MIR4691, TRPM7, NDOR1, CENPS-CORT, SNAI3-AS1, PROZ, RAD18, APOBEC2, MUM1, SP110, SREK1, LOC285074, MIR600, CEP83, SNORD103A, LOC100132731, LOC100129216,
INTS6-AS1, USP37, SETD1A, DHRS4L2, RAP1GAP, PRPF39, NPIPB11, MCPH1, SRSF3, LOC100507373, DGCR8, UBAP1L, ZNF480, BCLAF1, MOV10, NRIP2, LUC7L3, LINC01000, ATXN7L2, KIF28P, POMT1, MAPDA, IPO5P1, IRAK4, STIMATE,
ANP32B, PCF11, LRRCC1, CNOT10, ERCC6L2, RAD51-AS1, SPTAN1, RANGRF, GCNT7, SLC25A51, RRM1, DDI2, RBM26, LOC100130428, CTBP1-AS, GABPB2, ZEB1-AS1, TTLL1, SCLY, FLT3LG, ZNF594, GAL3ST4, MYSM1, PHF6, TTBK2,
RFC4, PLCB2, ODAD1, ERVK13-1, LOC100287944, TMEM170B, UBL7-DT, LOC100507053, CBL, BOLA2B, ZGLP1, DAXX, ZMYM2, BID, EZH1, TSACC, XAB2, CDC42SE2, TYK2, SCARNA16, SNORD46, BRD4, ZNF684, DENND1B, NOD1,
C3orf49, C10orf95, OIP5-AS1, XPO7, TCP10L, ZNF799, CCT6A2P, SMG1P2, MCM3AP-AS1, ZNF543, GNL1, MIR9-3HG, RRP7BP, ZNF74, NUP93, KAT6A, LOC100507564, HNRNPUL1, USF1, FGD3, KCNK7, ZNF2, CELF1, FUZ, HNRNPK,
SBK1, ZNF77, MZT2A, SNORD31, SMG6, TSLIG3B, RPA1, DNAH10, MED23, RBM44, MIR3916, CSK, HADH, SRCAP, CCAR1, ANAPC2, FERMT3, MYH3, XRCC3, SCARNA27, LRRC39, SH3BP5, MIR324, SLC71A3P, CCDC88A,
MBTD1, SNRPD3, TTC31, PRMT7, MEN1, TASOR, LOC439994, DENND4B, MIR5047, NOTCH1, NRN1L, PEX1, LARP4, GCSAM, ALOX12, DYNLT2
